Transcription factor: SIN3A (SIN3 transcription regulator family member A)
Organism: Homo sapiens
Source: TFLink, small- and large-scale evidence (part 4 of 5)

Targets, continued:
PIGG, PIGH, PIGK, PIGL, PIGM, PIGN, PIGO, PIGP, PIGQ, PIGR, PIGS, PIGT, PIGU, PIGV, PIGW, PIGX, PIGY, PIGZ, PIH1D1, PIH1D2, PIK3AP1, PIK3C2A, PIK3C2B, PIK3C2G, PIK3C3,
PIK3CA, PIK3CB, PIK3CD, PIK3IP1, PIK3R1, PIK3R2, PIK3R3, PIK3R4, PIK3R5, PIKFYVE, PILRA, PIM1, PIM2, PIM3, PIMREG, PIN1, PIN4, PINK1, PINLYP, PINX1, PIP, PIP4K2A, PIP4K2B, PIP4K2C, PIP4P1,
PIP4P2, PIP5K1A, PIP5K1B, PIP5K1C, PIP5KL1, PIPOX, PIR, PISD, PITHD1, PITPNA, PITPNB, PITPNC1, PITPNM1, PITPNM2, PITPNM3, PITRM1, PITX1, PITX2, PITX3, PIWIL2, PIWIL3, PIWIL4, PJA1, PJA2, PJVK,
PKD1, PKD1L2, PKD2, PKD2L2, PKDCC, PKHD1L1, PKIA, PKIB, PKIG, PKLR, PKM, PKMYT1, PKN1, PKN2, PKN3, PKNOX1, PKNOX2, PKP1, PKP2, PKP3, PKP4, PLA2G12A, PLA2G15, PLA2G1B, PLA2G2E,
PLA2G2F, PLA2G4A, PLA2G4B, PLA2G4C, PLA2G4D, PLA2G4F, PLA2G5, PLA2G6, PLA2R1, PLAA, PLAAT1, PLAAT2, PLAAT3, PLAC1, PLAC8, PLAG1, PLAGL1, PLAGL2, PLAT, PLAU, PLAUR, PLB1, PLBD2, PLCB1, PLCB3,
PLCB4, PLCD1, PLCD3, PLCD4, PLCG1, PLCG2, PLCH1, PLCH2, PLCL1, PLCL2, PLCXD1, PLCXD2, PLCXD3, PLD1, PLD2, PLD3, PLD5, PLD6, PLEC, PLEK, PLEK2, PLEKHA1, PLEKHA2, PLEKHA3, PLEKHA5,
PLEKHA6, PLEKHA7, PLEKHA8, PLEKHB1, PLEKHB2, PLEKHD1, PLEKHF1, PLEKHF2, PLEKHG1, PLEKHG2, PLEKHG3, PLEKHG4, PLEKHG4B, PLEKHG5, PLEKHG6, PLEKHG7, PLEKHH1, PLEKHH2, PLEKHH3, PLEKHJ1, PLEKHM1, PLEKHM2, PLEKHM3, PLEKHN1, PLEKHO1,
PLEKHO2, PLEKHS1, PLGRKT, PLIN1, PLIN2, PLIN3, PLIN4, PLIN5, PLK1, PLK2, PLK3, PLK4, PLLP, PLOD1, PLOD2, PLOD3, PLP2, PLPBP, PLPP1, PLPP2, PLPP3, PLPP4, PLPP5, PLPP6, PLPP7,
PLPPR1, PLPPR2, PLPPR3, PLPPR5, PLRG1, PLS1, PLS3, PLSCR1, PLSCR3, PLSCR4, PLTP, PLXDC1, PLXDC2, PLXNA2, PLXNA3, PLXNA4, PLXNB1, PLXNB2, PLXNB3, PLXNC1, PLXND1, PM20D1, PM20D2, PMAIP1, PMEL,
PMEPA1, PMF1, PML, PMM1, PMM2, PMP22, PMPCA, PMPCB, PMS1, PMS2, PMVK, PNCK, PNISR, PNKD, PNKP, PNLIPRP1, PNLIPRP2, PNMA1, PNMA2, PNMA5, PNMA8A, PNMA8B, PNMA8C, PNMT, PNN,
PNO1, PNOC, PNP, PNPLA1, PNPLA2, PNPLA3, PNPLA4, PNPLA5, PNPLA6, PNPLA7, PNPLA8, PNPO, PNPT1, PNRC1, PNRC2, POC1A, POC1B, POC1B-GALNT4, POC5, PODN, PODNL1, PODXL, PODXL2, POF1B, POFUT1,
POFUT2, POFUT3, POFUT4, POGK, POGLUT1, POGLUT2, POGLUT3, POGZ, POLA1, POLA2, POLB, POLD1, POLD2, POLD3, POLD4, POLDIP2, POLDIP3, POLE, POLE2, POLE3, POLE4, POLG, POLG2, POLH, POLI,
POLK, POLL, POLM, POLN, POLQ, POLR1A, POLR1B, POLR1C, POLR1D, POLR1E, POLR1F, POLR1G, POLR1H, POLR2A, POLR2B, POLR2C, POLR2D, POLR2E, POLR2F, POLR2G, POLR2H, POLR2I, POLR2J, POLR2J3, POLR2K,
POLR2L, POLR2M, POLR3A, POLR3B, POLR3C, POLR3D, POLR3E, POLR3F, POLR3G, POLR3GL, POLR3H, POLR3K, POLRMT, POM121, POM121C, POM121L2, POMGNT1, POMGNT2, POMK, POMP, POMT1, POMT2, POMZP3, PON2, PON3,
POP1, POP4, POP5, POP7, POPDC1, POPDC2, POPDC3, POR, PORCN, POSTN, POT1, POTEF, POU2AF1, POU2F1, POU2F2, POU2F3, POU3F1, POU3F2, POU3F3, POU3F4, POU4F1, POU4F2, POU5F1, POU6F1, POU6F2,
PPA1, PPA2, PPAN, PPARA, PPARD, PPARG, PPARGC1A, PPARGC1B, PPAT, PPCDC, PPCS, PPDPF, PPEF1, PPFIA1, PPFIA2, PPFIA3, PPFIA4, PPFIBP1, PPFIBP2, PPHLN1, PPIA, PPIB, PPIC, PPID, PPIE,
PPIF, PPIG, PPIH, PPIL1, PPIL2, PPIL3, PPIL4, PPIL6, PPIP5K2, PPL, PPM1A, PPM1B, PPM1D, PPM1E, PPM1F, PPM1G, PPM1H, PPM1J, PPM1K, PPM1L, PPM1M, PPM1N, PPME1, PPOX, PPP1CA,
PPP1CB, PPP1CC, PPP1R10, PPP1R11, PPP1R12A, PPP1R12B, PPP1R12C, PPP1R13B, PPP1R13L, PPP1R14A, PPP1R14B, PPP1R15A, PPP1R15B, PPP1R16A, PPP1R16B, PPP1R17, PPP1R18, PPP1R1B, PPP1R2, PPP1R21, PPP1R26, PPP1R35, PPP1R37, PPP1R3B, PPP1R3C,
PPP1R3D, PPP1R3E, PPP1R3F, PPP1R3G, PPP1R42, PPP1R7, PPP1R8, PPP1R9B, PPP2CA, PPP2CB, PPP2R1A, PPP2R1B, PPP2R2A, PPP2R2D, PPP2R3A, PPP2R3B, PPP2R3C, PPP2R5A, PPP2R5B, PPP2R5C, PPP2R5D, PPP2R5E, PPP3CA, PPP3CB, PPP3CC,
PPP3R1, PPP4C, PPP4R1, PPP4R2, PPP4R3A, PPP4R3B, PPP4R4, PPP5C, PPP5D1P, PPP6C, PPP6R1, PPP6R2, PPP6R3, PPRC1, PPT1, PPT2, PPTC7, PPWD1, PQBP1, PRADC1, PRAF2, PRAG1, PRAM1, PRAME, PRAMEF20,
PRC1, PRCC, PRCD, PRCP, PRDM1, PRDM10, PRDM11, PRDM12, PRDM14, PRDM15, PRDM16, PRDM2, PRDM4, PRDM5, PRDM6, PRDM8, PRDX1, PRDX2, PRDX3, PRDX4, PRDX5, PRDX6, PREB, PRELID1, PRELID2,
PRELID3A, PRELID3B, PREP, PREPL, PREX1, PREX2, PRH1, PRICKLE1, PRICKLE2, PRICKLE3, PRICKLE4, PRIM1, PRIM2, PRIMA1, PRIMPOL, PRKAA1, PRKAA2, PRKAB1, PRKAB2, PRKACA, PRKACB, PRKAG1, PRKAG2, PRKAR1A, PRKAR1B,
PRKAR2A, PRKAR2B, PRKCA, PRKCB, PRKCD, PRKCE, PRKCG, PRKCH, PRKCI, PRKCQ, PRKCSH, PRKCZ, PRKD1, PRKD2, PRKD3, PRKDC, PRKG1, PRKN, PRKRA, PRKRIP1, PRKX, PRLHR, PRLR, PRMT1, PRMT2,
PRMT2IP, PRMT3, PRMT5, PRMT6, PRMT7, PRMT9, PRNP, PRNT, PROC, PROCA1, PROCR, PRODH2, PROK2, PROKR1, PROKR2, PROM2, PRORP, PROS1, PROSER1, PROSER2, PROSER3, PROX1, PROZ, PRP4K, PRPF18,
PRPF19, PRPF3, PRPF31, PRPF38A, PRPF38B, PRPF39, PRPF4, PRPF40A, PRPF40B, PRPF6, PRPF8, PRPS1, PRPS2, PRPSAP1, PRPSAP2, PRR11, PRR12, PRR13, PRR14, PRR14L, PRR15, PRR15L, PRR16, PRR18, PRR19,
PRR25, PRR27, PRR29, PRR3, PRR30, PRR34, PRR35, PRR36, PRR4, PRR5, PRR5-ARHGAP8, PRR5L, PRR7, PRRC1, PRRC2A, PRRC2B, PRRC2C, PRRG2, PRRG4, PRRT1, PRRT1B, PRRT2, PRRT3, PRRT4, PRRX1,
PRRX2, PRSS12, PRSS16, PRSS21, PRSS22, PRSS23, PRSS27, PRSS3, PRSS35, PRSS48, PRSS50, PRSS51, PRSS53, PRSS8, PRTFDC1, PRTG, PRUNE1, PRUNE2, PRX, PRXL2A, PRXL2B, PRXL2C, PSAP, PSAT1, PSCA,
PSD, PSD2, PSD3, PSD4, PSEN1, PSEN2, PSENEN, PSG1, PSG2, PSG5, PSIP1, PSKH1, PSMA1, PSMA2, PSMA3, PSMA4, PSMA5, PSMA6, PSMA7, PSMB1, PSMB10, PSMB2, PSMB3, PSMB4, PSMB5,
PSMB6, PSMB7, PSMB8, PSMB9, PSMC1, PSMC2, PSMC3, PSMC3IP, PSMC4, PSMC5, PSMC6, PSMD1, PSMD10, PSMD11, PSMD12, PSMD13, PSMD14, PSMD2, PSMD3, PSMD4, PSMD5, PSMD6, PSMD7, PSMD8, PSMD9,
PSME1, PSME2, PSME3, PSME3IP1, PSME4, PSMF1, PSMG1, PSMG2, PSMG3, PSMG4, PSORS1C1, PSPC1, PSPH, PSRC1, PSTK, PSTPIP2, PTAFR, PTAR1, PTBP1, PTBP2, PTBP3, PTCD1, PTCD2, PTCD3, PTCH1,
PTCH2, PTCHD3, PTCHD4, PTDSS1, PTDSS2, PTEN, PTER, PTGDR2, PTGDS, PTGER1, PTGER2, PTGER3, PTGER4, PTGES, PTGES2, PTGES3, PTGES3L, PTGFR, PTGFRN, PTGIR, PTGIS, PTGR1, PTGR2, PTGR3, PTGS1,
PTGS2, PTH1R, PTH2R, PTHLH, PTK2, PTK2B, PTK6, PTK7, PTMA, PTMS, PTN, PTOV1, PTP4A1, PTP4A2, PTP4A3, PTPA, PTPDC1, PTPMT1, PTPN1, PTPN11, PTPN12, PTPN13, PTPN14, PTPN18, PTPN2,
PTPN21, PTPN22, PTPN23, PTPN3, PTPN4, PTPN5, PTPN6, PTPN9, PTPRA, PTPRB, PTPRCAP, PTPRD, PTPRE, PTPRF, PTPRG, PTPRH, PTPRJ, PTPRK, PTPRM, PTPRN, PTPRN2, PTPRO, PTPRR, PTPRS, PTPRU,
PTPRZ1, PTRH1, PTRH2, PTRHD1, PTS, PTTG1, PTTG1IP, PTX3, PUDP, PUF60, PUM1, PUM2, PUM3, PURA, PURB, PURG, PUS1, PUS10, PUS3, PUS7, PUS7L, PUSL1, PVALEF, PVR, PWP1,
PWP2, PWWP2A, PWWP2B, PWWP3A, PXDC1, PXDN, PXK, PXMP2, PXMP4, PXN, PXT1, PXYLP1, PYCARD, PYCR1, PYCR2, PYCR3, PYGB, PYGL, PYGM, PYGO1, PYGO2, PYHIN1, PYM1, PYROXD1, PYROXD2,
PYURF, PYY, QARS1, QDPR, QKI, QNG1, QPCT, QPCTL, QPRT, QRFP, QRICH1, QRSL1, QSER1, QSOX1, QSOX2, QTGAL, QTMAN, QTRT1, QTRT2, R3HCC1, R3HCC1L, R3HDM1, R3HDM2, R3HDM4, RAB10,
RAB11A, RAB11B, RAB11FIP1, RAB11FIP2, RAB11FIP3, RAB11FIP4, RAB11FIP5, RAB12, RAB13, RAB14, RAB15, RAB17, RAB18, RAB19, RAB1A, RAB1B, RAB20, RAB21, RAB22A, RAB23, RAB24, RAB25, RAB26, RAB27A, RAB27B,
RAB28, RAB29, RAB2A, RAB2B, RAB30, RAB31, RAB32, RAB33A, RAB33B, RAB34, RAB35, RAB36, RAB37, RAB39A, RAB39B, RAB3A, RAB3B, RAB3C, RAB3D, RAB3GAP1, RAB3GAP2, RAB3IL1, RAB3IP, RAB40B, RAB40C,
RAB42, RAB43, RAB4A, RAB4B, RAB5A, RAB5B, RAB5C, RAB5IF, RAB6A, RAB6B, RAB7A, RAB8A, RAB8B, RAB9A, RAB9B, RABAC1, RABEP1, RABEP2, RABEPK, RABGAP1, RABGAP1L, RABGEF1, RABGGTA, RABGGTB, RABIF,
RABL2A, RABL2B, RABL3, RABL6, RAC1, RAC2, RAC3, RACGAP1, RACK1, RAD1, RAD17, RAD18, RAD21, RAD21L1, RAD23A, RAD23B, RAD50, RAD51, RAD51AP1, RAD51AP2, RAD51B, RAD51C, RAD51D, RAD52, RAD54B,
RAD54L, RAD54L2, RAD9A, RAD9B, RADIL, RADX, RAE1, RAET1E, RAET1G, RAET1L, RAF1, RAG1, RAI1, RAI14, RAI2, RALA, RALB, RALBP1, RALGAPA1, RALGAPA2, RALGAPB, RALGDS, RALGPS1, RALGPS2, RALY,
RALYL, RAMAC, RAMP1, RAMP2, RAN, RANBP1, RANBP10, RANBP17, RANBP2, RANBP3, RANBP6, RANBP9, RANGAP1, RANGRF, RAP1A, RAP1B, RAP1GAP, RAP1GAP2, RAP1GDS1, RAP2A, RAP2B, RAP2C, RAPGEF1, RAPGEF2, RAPGEF3,
RAPGEF4, RAPGEF5, RAPGEF6, RAPGEFL1, RAPH1, RARA, RARB, RARG, RARRES1, RARS1, RARS2, RASA1, RASA2, RASA3, RASA4, RASAL1, RASAL2, RASD1, RASD2, RASEF, RASGEF1A, RASGEF1B, RASGEF1C, RASGRF1, RASGRF2,
RASGRP1, RASGRP2, RASGRP3, RASIP1, RASL10A, RASL10B, RASL11A, RASL11B, RASL12, RASSF1, RASSF10, RASSF2, RASSF3, RASSF4, RASSF5, RASSF6, RASSF7, RASSF8, RASSF9, RAVER1, RAVER2, RB1, RB1CC1, RBAK, RBAK-RBAKDN,
RBBP4, RBBP5, RBBP6, RBBP7, RBBP8, RBBP8NL, RBBP9, RBCK1, RBFA, RBFOX1, RBFOX2, RBIS, RBKS, RBL1, RBL2, RBM10, RBM11, RBM12, RBM12B, RBM14, RBM15, RBM15B, RBM17, RBM18, RBM19,
RBM20, RBM22, RBM23, RBM24, RBM25, RBM26, RBM27, RBM28, RBM3, RBM33, RBM34, RBM38, RBM39, RBM4, RBM41, RBM42, RBM43, RBM45, RBM46, RBM47, RBM48, RBM4B, RBM5, RBM6, RBM7,
RBM8A, RBMS1, RBMS2, RBMS3, RBMX, RBMX2, RBMXL1, RBP1, RBP4, RBP5, RBPJ, RBPMS, RBPMS2, RBSN, RBX1, RC3H1, RC3H2, RCAN1, RCAN2, RCAN3, RCBTB1, RCBTB2, RCC1, RCC1L, RCC2,
RCCD1, RCE1, RCHY1, RCL1, RCN1, RCN2, RCN3, RCOR1, RCOR2, RCOR3, RCSD1, RDH10, RDH11, RDH12, RDH13, RDH14, RDH5, RDM1, RDX, REC8, RECK, RECQL, RECQL4, RECQL5, REEP1,
REEP2, REEP3, REEP4, REEP5, REEP6, REG4, REL, RELA, RELB, RELCH, RELL1, RELL2, RELN, RELT, REM1, REM2, REN, RENBP, REPIN1, REPS1, REPS2, RER1, RERE, RERG, RERGL,
RESF1, RESP18, REST, RET, RETREG1, RETREG2, RETREG3, RETSAT, REV1, REV3L, REX1BD, REXO1, REXO2, REXO4, REXO5, RFC1, RFC2, RFC3, RFC4, RFC5, RFESD, RFFL, RFK, RFLNA, RFNG,
RFPL2, RFT1, RFTN1, RFWD3, RFX1, RFX2, RFX3, RFX4, RFX5, RFX6, RFX7, RFXANK, RFXAP, RGCC, RGL1, RGL2, RGL3, RGMA, RGMB, RGN, RGP1, RGPD8, RGR, RGS10, RGS11,
RGS12, RGS14, RGS16, RGS17, RGS18, RGS19, RGS2, RGS20, RGS3, RGS4, RGS5, RGS6, RGS7, RGS7BP, RGS9, RGS9BP, RGSL1, RHAG, RHBDD1, RHBDD2, RHBDD3, RHBDF1, RHBDF2, RHBDL1, RHBDL2,
RHBDL3, RHBG, RHCE, RHCG, RHEB, RHEBL1, RHNO1, RHOA, RHOB, RHOBTB1, RHOBTB2, RHOBTB3, RHOC, RHOD, RHOF, RHOG, RHOH, RHOJ, RHOQ, RHOT1, RHOT2, RHOU, RHOV, RHPN1, RHPN2,
RIBC1, RIBC2, RIC1, RIC3, RIC8A, RIC8B, RICTOR, RIDA, RIF1, RIGI, RIIAD1, RILP, RILPL1, RILPL2, RIMBP2, RIMKLA, RIMKLB, RIMOC1, RIMS1, RIMS2, RIMS3, RIMS4, RIN1, RIN2, RIN3,
RING1, RINL, RINT1, RIOK1, RIOK2, RIOK3, RIOX1, RIOX2, RIPK1, RIPK2, RIPK4, RIPOR1, RIPOR2, RIPOR3, RIPPLY2, RIPPLY3, RIT1, RITA1, RLF, RLIG1, RLIM, RMC1, RMDN1, RMDN2, RMDN3,
RMI1, RMI2, RMND1, RMND5A, RMND5B, RMP64, RNASE1, RNASE11, RNASE12, RNASE4, RNASE6, RNASE7, RNASE8, RNASE9, RNASEH1, RNASEH2A, RNASEH2B, RNASEH2C, RNASEK, RNASEK-C17orf49, RNASEL, RNASET2, RND1, RND2, RND3,
RNF10, RNF103, RNF11, RNF111, RNF112, RNF113A, RNF114, RNF115, RNF121, RNF122, RNF123, RNF125, RNF126, RNF128, RNF13, RNF130, RNF135, RNF138, RNF139, RNF14, RNF141, RNF144A, RNF144B, RNF145, RNF146,
RNF149, RNF150, RNF151, RNF152, RNF157, RNF166, RNF167, RNF168, RNF169, RNF170, RNF175, RNF180, RNF181, RNF182, RNF185, RNF186, RNF187, RNF19A, RNF19B, RNF2, RNF20, RNF207, RNF208, RNF212, RNF212B,
RNF213, RNF214, RNF215, RNF216, RNF217, RNF220, RNF222, RNF223, RNF224, RNF225, RNF227, RNF24, RNF25, RNF26, RNF31, RNF32, RNF34, RNF38, RNF39, RNF4, RNF40, RNF41, RNF43, RNF44, RNF5,
RNF6, RNF7, RNF8, RNFT1, RNFT2, RNGTT, RNH1, RNMT, RNPC3, RNPEP, RNPEPL1, RNPS1, RO60, ROBO1, ROBO2, ROBO3, ROBO4, ROCK1, ROCK2, ROGDI, ROM1, ROMO1, ROPN1B, ROPN1L, ROR1,
ROR2, RORA, RORB, RORC, RP1, RP2, RP9, RPA1, RPA2, RPA3, RPAIN, RPAP1, RPAP2, RPAP3, RPE, RPE65, RPEL1, RPF1, RPF2, RPGR, RPGRIP1, RPGRIP1L, RPH3A, RPH3AL, RPIA,
RPL10, RPL10A, RPL11, RPL12, RPL13, RPL13A, RPL14, RPL15, RPL17, RPL17-C18orf32, RPL18, RPL18A, RPL19, RPL21, RPL22, RPL22L1, RPL23, RPL23A, RPL24, RPL26, RPL26L1, RPL27, RPL27A, RPL28, RPL29,
RPL3, RPL30, RPL31, RPL32, RPL34, RPL35, RPL35A, RPL36, RPL36A, RPL36A-HNRNPH2, RPL36AL, RPL37, RPL37A, RPL38, RPL39, RPL39L, RPL3L, RPL4, RPL41, RPL5, RPL6, RPL7, RPL7A, RPL7L1, RPL8,
RPL9, RPLP0, RPLP1, RPLP2, RPN1, RPN2, RPP14, RPP21, RPP25, RPP25L, RPP30, RPP38, RPP40, RPRD1A, RPRD1B, RPRD2, RPRM, RPRML, RPS10, RPS10-NUDT3, RPS11, RPS12, RPS13, RPS14, RPS15,
RPS15A, RPS16, RPS17, RPS18, RPS19, RPS19BP1, RPS2, RPS20, RPS21, RPS23, RPS24, RPS25, RPS26, RPS27, RPS27A, RPS27L, RPS28, RPS29, RPS3, RPS3A, RPS4X, RPS4Y1, RPS5, RPS6, RPS6KA1,
RPS6KA2, RPS6KA3, RPS6KA4, RPS6KA5, RPS6KA6, RPS6KB1, RPS6KB2, RPS6KC1, RPS6KL1, RPS7, RPS8, RPS9, RPSA, RPTOR, RPUSD1, RPUSD2, RPUSD3, RPUSD4, RRAD, RRAGA, RRAGB, RRAGC, RRAGD, RRAS, RRAS2,
RRBP1, RREB1, RRH, RRM1, RRM2, RRM2B, RRN3, RRP1, RRP12, RRP15, RRP1B, RRP36, RRP7A, RRP8, RRP9, RRS1, RSAD1, RSAD2, RSBN1, RSBN1L, RSF1, RSL1D1, RSL24D1, RSPH1, RSPH14,
RSPH3, RSPH4A, RSPH6A, RSPH9, RSPO1, RSPO2, RSPO3, RSPRY1, RSRC1, RSRC2, RSRP1, RSU1, RTBDN, RTCA, RTCB, RTEL1, RTEL1-TNFRSF6B, RTF1, RTF2, RTKN, RTKN2, RTL10, RTL3, RTL5, RTL6,
RTL8A, RTL8B, RTL8C, RTL9, RTN1, RTN2, RTN3, RTN4, RTN4IP1, RTN4R, RTN4RL1, RTN4RL2, RTP2, RTP4, RTRAF, RTTN, RUBCN, RUBCNL, RUFY1, RUFY2, RUFY3, RUFY4, RUMY1, RUMY2, RUMY4,
RUNDC1, RUNDC3A, RUNDC3B, RUNX1, RUNX1T1, RUNX2, RUSC1, RUSC2, RUSF1, RUVBL1, RUVBL2, RWDD1, RWDD2A, RWDD2B, RWDD3, RWDD4, RXFP3, RXFP4, RXRA, RXRB, RXRG, RXYLT1, RYBP, RYK, RYR1,
RYR2, RYR3, S100A1, S100A10, S100A11, S100A12, S100A13, S100A14, S100A16, S100A2, S100A3, S100A4, S100A6, S100A8, S100B, S100P, S100PBP, S1PR1, S1PR2, S1PR3, S1PR5, SAAL1, SAC3D1, SACK1A, SACK1B,
SACK1D, SACK1E, SACK1F, SACK1G, SACK1H, SACM1L, SACS, SAE1, SAFB, SAFB2, SAG, SALL1, SALL2, SALL3, SALL4, SAMD10, SAMD11, SAMD12, SAMD13, SAMD14, SAMD15, SAMD3, SAMD4A, SAMD4B, SAMD5,
SAMD7, SAMD8, SAMD9, SAMHD1, SAMM50, SAMSN1, SAMTOR, SANBR, SAP130, SAP18, SAP25, SAP30, SAP30BP, SAP30L, SAPCD2, SAR1A, SAR1B, SARAF, SARDH, SARM1, SARNP, SARS1, SARS2, SART1, SART3,
SASH1, SASS6, SAT1, SAT2, SATB1, SATB2, SATL1, SAV1, SAXO1, SAXO2, SAXO4, SAXO5, SAXO6, SAYSD1, SBDS, SBF1, SBF2, SBK1, SBK2, SBK3, SBNO1, SBNO2, SC5D, SCAF1, SCAF11,
SCAF4, SCAF8, SCAI, SCAMP1, SCAMP2, SCAMP3, SCAMP4, SCAMP5, SCAND1, SCAND3, SCAP, SCAPER, SCARA3, SCARA5, SCARB1, SCARB2, SCARF1, SCARF2, SCCPDH, SCD, SCD5, SCFD1, SCFD2, SCG2, SCG3,
SCG5, SCGB1D2, SCGB2A1, SCGB2B2, SCGB3A2, SCGN, SCHIP1, SCIMP, SCIN, SCLT1, SCLY, SCMH1, SCML1, SCML2, SCN1B, SCN2A, SCN2B, SCN3A, SCN3B, SCN4A, SCN4B, SCN5A, SCN7A, SCN8A, SCN9A,
SCNM1, SCNN1A, SCNN1B, SCNN1G, SCO1, SCO2, SCOC, SCP2, SCPEP1, SCRG1, SCRIB, SCRN1, SCRN2, SCRN3, SCRT1, SCRT2, SCT, SCUBE1, SCUBE2, SCUBE3, SCX, SCYGR1, SCYL1, SCYL2, SCYL3,
SDAD1, SDC1, SDC2, SDC3, SDC4, SDCBP, SDCBP2, SDCCAG8, SDE2, SDF2, SDF2L1, SDF4, SDHA, SDHAF1, SDHAF2, SDHAF3, SDHAF4, SDHB, SDHC, SDHD, SDK1, SDK2, SDR16C5, SDR39U1, SDR42E1,
SDR42E2, SDSL, SEC11A, SEC11C, SEC13, SEC14L1, SEC14L2, SEC14L4, SEC14L5, SEC16A, SEC16B, SEC22A, SEC22B, SEC22C, SEC23A, SEC23B, SEC23IP, SEC24A, SEC24B, SEC24C, SEC24D, SEC31A, SEC31B, SEC61A1, SEC61A2,
SEC61B, SEC61G, SEC62, SEC63, SECISBP2, SECISBP2L, SECTM1, SEH1L, SEL1L, SEL1L2, SEL1L3, SELENBP1, SELENOF, SELENOH, SELENOI, SELENOK, SELENOM, SELENON, SELENOO, SELENOP, SELENOS, SELENOT, SELENOV, SELENOW, SELL,
SELP, SELPLG, SEM1, SEMA3A, SEMA3B, SEMA3C, SEMA3D, SEMA3E, SEMA3F, SEMA3G, SEMA4A, SEMA4B, SEMA4C, SEMA4D, SEMA4F, SEMA4G, SEMA5A, SEMA5B, SEMA6A, SEMA6B, SEMA6C, SEMA6D, SEMA7A, SENP1, SENP2,
SENP3, SENP3-EIF4A1, SENP5, SENP6, SENP7, SENP8, SEPHS1, SEPHS2, SEPSECS, SEPTIN1, SEPTIN10, SEPTIN11, SEPTIN12, SEPTIN2, SEPTIN3, SEPTIN4, SEPTIN5, SEPTIN6, SEPTIN7, SEPTIN8, SEPTIN9, SERAC1, SERBP1, SERF2, SERGEF,
SERHL2, SERINC1, SERINC2, SERINC3, SERINC4, SERINC5, SERP1, SERPINA1, SERPINA10, SERPINA11, SERPINA3, SERPINA6, SERPINA7, SERPINB1, SERPINB10, SERPINB13, SERPINB6, SERPINB8, SERPINB9, SERPINE1, SERPINE2, SERPINF1, SERPINF2, SERPING1, SERPINH1,
SERPINI1, SERTAD1, SERTAD2, SERTAD3, SERTAD4, SESN1, SESN2, SESN3, SESTD1, SET, SETBP1, SETD1A, SETD1B, SETD2, SETD3, SETD4, SETD5, SETD6, SETD7, SETD9, SETDB1, SETDB2, SETMAR, SETX, SEZ6,
SEZ6L, SEZ6L2, SF1, SF3A1, SF3A2, SF3A3, SF3B1, SF3B2, SF3B3, SF3B4, SF3B5, SF3B6, SFI1, SFMBT1, SFMBT2, SFN, SFPQ, SFR1, SFRP1, SFRP2, SFRP4, SFSWAP, SFT2D1, SFT2D2, SFT2D3,
SFTA2, SFTPA1, SFTPC, SFXN1, SFXN2, SFXN3, SFXN4, SFXN5, SGCA, SGCB, SGCE, SGCG, SGCZ, SGF29, SGIP1, SGK1, SGK2, SGK3, SGMS1, SGMS2, SGO1, SGO2, SGPL1, SGPP1, SGPP2,
SGSH, SGSM1, SGSM2, SGSM3, SGTA, SGTB, SH2B1, SH2B2, SH2B3, SH2D1B, SH2D2A, SH2D3A, SH2D3C, SH2D4A, SH2D4B, SH2D5, SH2D6, SH2D7, SH3BGR, SH3BGRL, SH3BGRL2, SH3BGRL3, SH3BP1, SH3BP2, SH3BP4,
SH3BP5, SH3BP5L, SH3D19, SH3GL1, SH3GL2, SH3GL3, SH3GLB1, SH3GLB2, SH3KBP1, SH3PXD2A, SH3PXD2B, SH3RF1, SH3RF2, SH3RF3, SH3TC1, SH3TC2, SH3YL1, SHANK1, SHANK2, SHANK3, SHARPIN, SHB, SHBG, SHC1, SHC2,
SHC3, SHC4, SHCBP1, SHCBP1L, SHD, SHF, SHFL, SHH, SHISA2, SHISA3, SHISA4, SHISA5, SHISA6, SHISA7, SHISA8, SHISA9, SHISAL2A, SHKBP1, SHLD1, SHLD2, SHLD3, SHMT1, SHMT2, SHOC2, SHOX2,
SHPK, SHPRH, SHQ1, SHROOM1, SHROOM2, SHROOM3, SHROOM4, SHTN1, SIAE, SIAH1, SIAH2, SIAH3, SIDT1, SIDT2, SIGIRR, SIGLEC15, SIGLECL1, SIGMAR1, SIK2, SIK3, SIKE1, SIL1, SIM1, SIM2, SIN3A,
SIN3B, SINHCAF, SIPA1, SIPA1L1, SIPA1L2, SIPA1L3, SIRAL1, SIRAL2, SIRPA, SIRPB2, SIRT1, SIRT2, SIRT3, SIRT4, SIRT5, SIRT6, SIRT7, SIVA1, SIX1, SIX2, SIX3, SIX4, SIX5, SIX6, SKA1,
SKA2, SKA3, SKAP2, SKI, SKIC2, SKIC3, SKIC8, SKIDA1, SKIL, SKOR1, SKOR2, SKP1, SKP2, SLAIN1, SLAIN2, SLAMF7, SLAMF9, SLBP, SLC10A1, SLC10A3, SLC10A4, SLC10A5, SLC10A7, SLC11A2, SLC12A1,
SLC12A2, SLC12A4, SLC12A5, SLC12A6, SLC12A7, SLC12A8, SLC12A9, SLC13A2, SLC13A3, SLC13A5, SLC14A1, SLC15A2, SLC15A3, SLC15A4, SLC16A1, SLC16A10, SLC16A11, SLC16A13, SLC16A14, SLC16A2, SLC16A3, SLC16A4, SLC16A5, SLC16A6, SLC16A7,
SLC16A9, SLC17A2, SLC17A5, SLC17A6, SLC17A7, SLC17A9, SLC18A2, SLC18A3, SLC18B1, SLC19A1, SLC19A2, SLC19A3, SLC19A4P, SLC1A1, SLC1A3, SLC1A4, SLC1A5, SLC1A6, SLC1A7, SLC20A1, SLC20A2, SLC22A11, SLC22A15, SLC22A17, SLC22A23,
SLC22A24, SLC22A3, SLC22A31, SLC22A4, SLC22A5, SLC23A1, SLC23A2, SLC23A3, SLC24A1, SLC24A2, SLC24A3, SLC24A5, SLC25A1, SLC25A10, SLC25A11, SLC25A12, SLC25A13, SLC25A14, SLC25A15, SLC25A16, SLC25A17, SLC25A19, SLC25A20, SLC25A21, SLC25A22,
SLC25A23, SLC25A24, SLC25A25, SLC25A26, SLC25A27, SLC25A28, SLC25A29, SLC25A3, SLC25A30, SLC25A32, SLC25A33, SLC25A34, SLC25A35, SLC25A36, SLC25A37, SLC25A38, SLC25A39, SLC25A4, SLC25A40, SLC25A42, SLC25A43, SLC25A44, SLC25A45, SLC25A46, SLC25A5,
SLC25A51, SLC25A52, SLC25A53, SLC25A6, SLC26A1, SLC26A11, SLC26A2, SLC26A4, SLC26A5, SLC26A6, SLC26A7, SLC26A8, SLC27A1, SLC27A2, SLC27A3, SLC27A4, SLC27A5, SLC27A6, SLC28A1, SLC29A1, SLC29A2, SLC29A3, SLC2A1, SLC2A10, SLC2A11,
SLC2A12, SLC2A13, SLC2A14, SLC2A2, SLC2A3, SLC2A4, SLC2A4RG, SLC2A6, SLC2A8, SLC2A9, SLC30A1, SLC30A3, SLC30A4, SLC30A5, SLC30A6, SLC30A7, SLC30A9, SLC31A1, SLC31A2, SLC33A1, SLC33A2, SLC34A1, SLC34A2, SLC35A1, SLC35A2,
SLC35A3, SLC35A4, SLC35A5, SLC35B1, SLC35B2, SLC35B3, SLC35B4, SLC35C1, SLC35D1, SLC35D2, SLC35D3, SLC35D4, SLC35E1, SLC35E2A, SLC35E2B, SLC35E3, SLC35E4, SLC35F1, SLC35F2, SLC35F3, SLC35F4, SLC35F5, SLC35F6, SLC35G1, SLC35G2,
SLC35G6, SLC35H1, SLC36A1, SLC36A4, SLC37A1, SLC37A2, SLC37A3, SLC38A1, SLC38A10, SLC38A12, SLC38A2, SLC38A3, SLC38A5, SLC38A6, SLC38A7, SLC38A8, SLC38A9, SLC39A1, SLC39A10, SLC39A11, SLC39A13, SLC39A14, SLC39A3, SLC39A4, SLC39A6,
SLC39A7, SLC39A8, SLC39A9, SLC3A2, SLC40A1, SLC41A1, SLC41A2, SLC41A3, SLC43A1, SLC43A2, SLC43A3, SLC44A1, SLC44A2, SLC44A3, SLC44A4, SLC45A1, SLC45A3, SLC45A4, SLC46A1, SLC46A3, SLC47A1, SLC47A2, SLC48A1, SLC49A4, SLC4A1,
SLC4A10, SLC4A11, SLC4A1AP, SLC4A2, SLC4A4, SLC4A5, SLC4A7, SLC4A8, SLC4A9, SLC50A1, SLC51B, SLC52A2, SLC52A3, SLC5A1, SLC5A11, SLC5A2, SLC5A3, SLC5A5, SLC5A6, SLC5A7, SLC5A8, SLC5A9, SLC60A1, SLC60A2, SLC61A1,
SLC66A1, SLC66A1LP, SLC66A2, SLC66A3, SLC67A1, SLC67A1-AS, SLC67A2, SLC68A1, SLC6A1, SLC6A12, SLC6A14, SLC6A15, SLC6A16, SLC6A17, SLC6A19, SLC6A2, SLC6A4, SLC6A6, SLC6A8, SLC6A9, SLC71A1, SLC71A2, SLC71A3P, SLC75A1, SLC7A1,
SLC7A10, SLC7A11, SLC7A13, SLC7A14, SLC7A2, SLC7A3, SLC7A5, SLC7A6, SLC7A6OS, SLC7A7, SLC7A8, SLC7A9, SLC8A1, SLC8A2, SLC8A3, SLC8B1, SLC9A1, SLC9A2, SLC9A5, SLC9A6, SLC9A7, SLC9A8, SLC9B1, SLC9B2, SLC9C1,
SLC9D1, SLCO1A2, SLCO2A1, SLCO3A1, SLCO4A1, SLCO4C1, SLCO5A1, SLF1, SLF2, SLFN11, SLFN12, SLFN12L, SLFN13, SLFN5, SLFNL1, SLIRP, SLIRP-OT1, SLIT1, SLIT2, SLIT3, SLITRK1, SLITRK3, SLITRK4, SLITRK5, SLITRK6,
SLK, SLMAP, SLTM, SLU7, SLURP1, SLX4, SLX4IP, SLX9, SMAD1, SMAD2, SMAD3, SMAD4, SMAD5, SMAD6, SMAD7, SMAD9, SMAGP, SMAP1, SMAP2, SMARCA1, SMARCA2, SMARCA4, SMARCA5, SMARCAD1, SMARCAL1,
SMARCB1, SMARCC1, SMARCC2, SMARCD1, SMARCD2, SMARCD3, SMARCE1, SMC1A, SMC1B, SMC2, SMC3, SMC4, SMC5, SMC6, SMCHD1, SMCO2, SMCO3, SMCO4, SMCR8, SMDT1, SMG1, SMG5, SMG6, SMG7, SMG8,
SMG9, SMIM1, SMIM10, SMIM10L1, SMIM10L2A, SMIM10L2B, SMIM12, SMIM13, SMIM14, SMIM15, SMIM19, SMIM20, SMIM26, SMIM29, SMIM3, SMIM30, SMIM31, SMIM32, SMIM35, SMIM39, SMIM41, SMIM43, SMIM5, SMIM7, SMIM8,
SMKR1, SMLR1, SMNDC1, SMO, SMOC1, SMOC2, SMOX, SMPD1, SMPD2, SMPD3, SMPD4, SMPDL3A, SMPDL3B, SMS, SMTN, SMTNL1, SMU1, SMUG1, SMURF1, SMURF2, SMYD2, SMYD3, SMYD4, SMYD5, SNAI1,
SNAI2, SNAI3, SNAP23, SNAP25, SNAP29, SNAP47, SNAP91, SNAPC1, SNAPC2, SNAPC3, SNAPC4, SNAPC5, SNAPIN, SNCA, SNCAIP, SNCB, SNCG, SND1, SNED1, SNF8, SNIP1, SNN, SNORC, SNPH, SNRK,
SNRNP200, SNRNP25, SNRNP27, SNRNP35, SNRNP40, SNRNP48, SNRNP70, SNRPA, SNRPA1, SNRPB, SNRPB2, SNRPC, SNRPD1, SNRPD2, SNRPD3, SNRPE, SNRPF, SNRPG, SNRPN, SNTA1, SNTB2, SNTG1, SNTG2, SNU13, SNUPN,
SNURF, SNW1, SNX1, SNX10, SNX11, SNX12, SNX13, SNX14, SNX15, SNX16, SNX17, SNX18, SNX19, SNX2, SNX21, SNX22, SNX24, SNX25, SNX27, SNX29, SNX3, SNX30, SNX31, SNX32, SNX33,
SNX4, SNX5, SNX6, SNX7, SNX8, SNX9, SOAT1, SOAT2, SOBP, SOCS1, SOCS2, SOCS3, SOCS4, SOCS5, SOCS6, SOCS7, SOD1, SOD2, SOHLH2, SON, SORBS1, SORBS2, SORBS3, SORCS1, SORCS2,
SORD, SORL1, SORT1, SOS1, SOS2, SOST, SOWAHA, SOWAHB, SOWAHC, SOWAHD, SOX1, SOX11, SOX12, SOX13, SOX14, SOX15, SOX18, SOX2, SOX21, SOX3, SOX30, SOX5, SOX6, SOX7, SOX8,
SOX9, SP1, SP100, SP110, SP140, SP140L, SP2, SP3, SP4, SP5, SP6, SP7, SP8, SP9, SPA17, SPAAR, SPACA5, SPACA6, SPACA9, SPACDR, SPAG1, SPAG16, SPAG17, SPAG4, SPAG5,
SPAG6, SPAG7, SPAG8, SPAG9, SPAM1, SPANXB1, SPARC, SPART, SPAST, SPATA1, SPATA12, SPATA13, SPATA17, SPATA18, SPATA2, SPATA20, SPATA24, SPATA2L, SPATA32, SPATA33, SPATA4, SPATA6, SPATA6L, SPATA7, SPATA8,
SPATC1, SPATC1L, SPATS1, SPATS2, SPATS2L, SPC24, SPC25, SPCS1, SPCS2, SPCS3, SPDEF, SPDL1, SPDYA, SPDYC, SPECC1, SPECC1L, SPEF1, SPEF2, SPEG, SPEM1, SPEN, SPESP1, SPG11, SPG21, SPG7,
SPHK1, SPHK2, SPI1, SPIB, SPICE1, SPIDR, SPIN1, SPIN2B, SPIN3, SPIN4, SPINDOC, SPINK2, SPINK7, SPINK9, SPINT1, SPINT2, SPINT3, SPIRE1, SPIRE2, SPMAP2L, SPMIP2, SPMIP4, SPMIP5, SPN, SPNS1,
SPNS2, SPNS3, SPOCD1, SPOCK1, SPOCK2, SPOCK3, SPON1, SPON2, SPOP, SPOPL, SPOUT1, SPP1, SPP2, SPPL2A, SPPL2B, SPPL3, SPR, SPRED1, SPRED2, SPRED3, SPRING, SPRTN, SPRY1, SPRY2, SPRY3,
SPRY4, SPRYD3, SPRYD4, SPRYD7, SPSB1, SPSB2, SPSB3, SPSB4, SPTAN1, SPTB, SPTBN1, SPTBN2, SPTBN4, SPTBN5, SPTLC1, SPTLC2, SPTLC3, SPTSSA, SPTSSB, SPTY2D1, SPX, SQLE, SQOR, SQSTM1, SRA1,
SRARP, SRBD1, SRC, SRCAP, SRCIN1, SRD5A1, SRD5A3, SREBF1, SREBF2, SREK1, SREK1IP1, SRF, SRFBP1, SRGAP1, SRGAP2, SRGAP2B, SRGAP2C, SRGAP3, SRGN, SRI, SRM, SRP14, SRP19, SRP54, SRP68
